# caudal pretectal nucleus

Organism: Danio rerio
Source: Alliance of Genome Resources curated wild-type expression
Aspect: zebrafish anatomy

Diencephalic nucleus that is part of the superficial pretectum and is rostrally contiguous with the magnocellular superficial pretectal nucleus. Cells of the caudal pretectal nucleus are slightly smaller and less orderly around a central neuropil than those of the magnocellular superficial pretectal nucleus. From Neuroanatomy of the Zebrafish Brain.

Genes expressed here (2):
- id2a (inhibitor of DNA binding 2a): (Adult, RNA in situ) PMID:26107416
- pcdh19 (protocadherin 19): (Adult, RNA in situ) PMID:25612302

Identifier: ZFA:0000631
Synonyms: caudal pretectal nuclei; posterior pretectal nucleus
Parent terms: is a diencephalic nucleus; part of superficial pretectum
